Organism: Caenorhabditis elegans
Source: WormBase phenotype annotations

Genes whose perturbation gives this phenotype (10):
- T07C4.3 (ANK_REP_REGION domain-containing protein): (RNAi) WBPaper00032276
- thn-2 (Pathogenesis-related protein 5-like): (RNAi) WBPaper00032276
- nol-6 (Nucleolar protein 6): (RNAi) WBPaper00035215
- npr-1 (Neuropeptide receptor npr-1): (allele) WBPaper00032196
- lys-7 (Lysozyme-like protein 7): (RNAi) WBPaper00032276
- odr-7 (Nuclear hormone receptor family member odr-7): (allele) WBPaper00065541
- spp-1 (Saposin B-type domain-containing protein): (RNAi) WBPaper00032276
- lys-5 (Lysozyme-like protein 5): (allele) WBPaper00040209
- tax-6 (Serine/threonine-protein phosphatase 2B catalytic subunit): (allele) WBPaper00067435
- daf-2 (Insulin-like receptor subunit beta;Protein kinase domain-containing protein;receptor protein-tyrosine kinase): (allele) WBPaper00029129

Further genes annotated to more specific terms (36):
bus-12, eat-2, bus-2, arr-1, drd-50, flr-1, unc-47, bec-1, rab-6.2, aco-1, nasp-1, Y47G6A.15, Y47G6A.36, atfs-1, cct-2, bus-4, pbo-1, maph-1.1, egl-8, lec-11, daf-19, aex-5, spg-7, lbp-7, F56A8.3,
Y71H2AL.2, eat-4, eat-17, eat-18, unc-25, spp-5, nhx-2, lev-10, npr-9, bus-17, phm-2

Phenotype: pathogen load variant
The number of pathogens associated with the animal vary from that associated with control animals.
Identifier: WBPhenotype:0001819
Parent terms: is a organism pathogen response variant
Child terms with annotated genes: reduced pathogen accumulation (9); increased pathogen survival (3); increased pathogen accumulation (27)
